Disease: short-rib thoracic dysplasia 6 with or without polydactyly
Species: Danio rerio
Database: Alliance of Genome Resources disease annotations
Description: An asphyxiating thoracic dystrophy that has material basis in homozygous mutation in the NEK1 gene on chromosome 4q33.
Identifier: DOID:0110092
Synonyms: Majewski syndrome; polydactyly with neonatal chondrodystrophy, type 2; polydactyly with neonatal chondrodystrophy, type II; short rib-polydactyly syndrome, type II; short rib-polydactyly syndrome, type IIA; SRPS2A
Parent terms: is a asphyxiating thoracic dystrophy; is a autosomal recessive disease
Evidence codes: IEA electronic annotation

Associated genes (1):
- nek1 (NIMA-related kinase 1): implicated via orthology, IEA based on NEK1 (Hsa)
